Pathway: Mismatch repair (MMR) directed by MSH2:MSH6 (MutSalpha)
Species: Rattus norvegicus
Database: Reactome, Enrichment Map gene sets
Identifier: R-RNO-5358565.1
Note: members projected from human orthologs

Genes (14):
- Exo1 (exonuclease 1)
- Lig1 (DNA ligase 1)
- Mlh1 (mutL homolog 1)
- Msh2 (mutS homolog 2)
- Msh6 (mutS homolog 6)
- Pcna (proliferating cell nuclear antigen)
- Pms2 (PMS1 homolog 2, mismatch repair system component)
- Pold1 (DNA polymerase delta 1, catalytic subunit)
- Pold2 (DNA polymerase delta 2, accessory subunit)
- Pold3 (DNA polymerase delta 3, accessory subunit)
- Pold4 (DNA polymerase delta 4, accessory subunit)
- Rpa1 (replication protein A1)
- Rpa2 (replication protein A2)
- Rpa3 (replication protein A3)
